Organism: Gallus gallus
Source: Gene Ontology annotations
Aspect: biological process
Evidence codes: IBA biological aspect of ancestor; IEA electronic annotation; ISS sequence or structural similarity

Genes annotated directly (2):
- CYLD (CYLD lysine 63 deubiquitinase): involved in, IBA
- ITPK1 (inositol-tetrakisphosphate 1-kinase): involved in, ISS

Genes annotated directly: involved in, IEA (5):
A0A8V0Y8Z7 A0A8V0YTP2 FASLG MLKL PGAM5

Further genes annotated to more specific terms (3):
FADD FAS TLR3

GO term: necroptotic process
A programmed necrotic cell death process which begins when a cell receives a signal (e.g. a ligand binding to a death receptor or to a Toll-like receptor), and proceeds through a series of biochemical events (signaling pathways), characterized by activation of receptor-interacting serine/threonine-protein kinase 1 and/or 3 (RIPK1/3, also called RIP1/3) and by critical dependence on mixed lineage kinase domain-like (MLKL), and which typically lead to common morphological features of necrotic cell death. The process ends when the cell has died. The process is divided into a signaling phase, and an execution phase, which is triggered by the former.
Identifier: GO:0070266
Synonyms: RIPK1-mediated regulated necrosis
Parent terms: is a programmed necrotic cell death
Child terms with annotated genes: necroptotic signaling pathway (5); execution phase of necroptosis (1)
